GO0007269 neurotransmitter secretion
Homo sapiens, miEAA, miRWalk GO mature

microRNAs (60):
- hsa-let-7b-3p
- hsa-let-7b-5p
- hsa-let-7e-5p
- hsa-miR-1-3p
- hsa-miR-101-3p
- hsa-miR-106b-5p
- hsa-miR-10a-5p
- hsa-miR-124-3p
- hsa-miR-125b-2-3p
- hsa-miR-130b-3p
- hsa-miR-130b-5p
- hsa-miR-142-3p
- hsa-miR-148a-3p
- hsa-miR-148b-3p
- hsa-miR-149-5p
- hsa-miR-151a-5p
- hsa-miR-155-5p
- hsa-miR-15b-5p
- hsa-miR-16-5p
- hsa-miR-18a-3p
- hsa-miR-192-5p
- hsa-miR-193b-3p
- hsa-miR-19a-3p
- hsa-miR-19b-3p
- hsa-miR-21-5p
- hsa-miR-215-5p
- hsa-miR-22-3p
- hsa-miR-23b-3p
- hsa-miR-24-3p
- hsa-miR-25-3p
- hsa-miR-26a-5p
- hsa-miR-26b-5p
- hsa-miR-29a-3p
- hsa-miR-29c-3p
- hsa-miR-30a-5p
- hsa-miR-30b-5p
- hsa-miR-30c-5p
- hsa-miR-31-5p
- hsa-miR-32-5p
- hsa-miR-320a-3p
- hsa-miR-324-3p
- hsa-miR-328-3p
- hsa-miR-335-5p
- hsa-miR-339-5p
- hsa-miR-342-3p
- hsa-miR-34a-5p
- hsa-miR-375-3p
- hsa-miR-378a-3p
- hsa-miR-421
- hsa-miR-451a
- hsa-miR-532-3p
- hsa-miR-615-3p
- hsa-miR-7-5p
- hsa-miR-744-5p
- hsa-miR-877-3p
- hsa-miR-877-5p
- hsa-miR-92a-3p
- hsa-miR-93-3p
- hsa-miR-93-5p
- hsa-miR-99a-5p
